Term: carbamoyl phosphate synthetase I deficiency disease
Species: Homo sapiens
Database: DISEASES (Jensen lab), knowledge channel; confidence from 1 to 5
Description: A urea cycle disorder that involves accumulation of ammonia in the blood.
Identifier: DOID:9280
Synonyms: Carbamoyl Phosphate Synthase (Ammonia) Deficiency Disease; carbamoyl phosphate synthase 1 deficiency; carbamoyl phosphate synthase 1 deficiency disease; Carbamoyl Phosphate Synthase 1 Deficiency Disease (Ornithine Carbamoyl Phosphate Deficiency); CARBAMOYL-PHOSPHATE SYNTHASE I DEFICIENCY; Carbamoyl-Phosphate Synthase I Deficiency Disease (Ornithine Carbamoyl Phosphate Deficiency)
Parent terms: is a autosomal recessive disease; is a mitochondrial metabolism disease; is a urea cycle disorder

Genes annotated directly (1):
- CPS1 (carbamoyl-phosphate synthase 1): confidence 5, MedlinePlus
